MLST8 (Homo sapiens): relations recorded in MSigDB transcription factor motif sets

MLST8 has its expression controlled by ESRRA; HNF4A; NR2F2; NRF1; PITX2; PPARA.